Gene set: EED-16625203-MESC-mouse
Species: Mus musculus (genes given as human orthologs)
Database: Harmonizome dataset ChEA Transcription Factor Binding Site Profiles
Study: PMID:16625203
Set type: transcription factor binding site profile
Association: gene-transcription factor binding site profile associations from low-throughput or high-throughput transcription factor functional studies
Measurement: association by data aggregation

Genes (771):
IL15RA, ONECUT2, PHLDA2, CD70, RRS1, CBLN2, FRZB, TBX20, GFRA1, HOXA13, LMX1A, GPAT3, EBF2, MFSD2A, EEF1A2, NKD1, NTRK1, H3C7, CIMAP1B, EPB41L4B, KCNA2, SLC47A1, CDKN2C, MEGF11, CAV1,
SOX21, ALG11, CDK14, GATA5, EFNB2, CD24, NOL4, DKK2, DPF3, NRP2, ARG2, GAB1, ALDH1A2, CARD10, CCKBR, NT5E, PCDHGA12, IGSF21, FOXF2, NPNT, EN2, DMRTA1, HES5, MAGOH, DIO3,
SSTR1, SLC17A6, BARX2, LHX6, HOXA5, OTX1, BMP8A, HOXB2, CBX4, OLIG3, CYP24A1, FOXC2, OTP, PRR5L, LEF1, ARHGAP20, VSTM2B, CYP1B1, CDH4, ONECUT1, CACNG4, CHST2, COCH, VGLL2, VSX2,
WNT2B, MINDY2, PHLDB1, WT1, CA11, MAP3K5, ALX4, ZIC4, SERPINE2, SOX7, PPFIA2, NDNF, TDRD6, NXN, GOLIM4, PCDHGB6, HTR1A, PCDH8, WNT1, CELF4, SOWAHD, CRY1, FGFR3, FAM78A, PIANP,
DKK1, KAZALD1, CDKN2A, OCLN, HIC1, H3C4, PCDH18, PCDHGA9, TBX4, H3C6, COL2A1, GRP, EFHD1, ZEB2, PXDC1, RGS10, CXCR4, GATA4, THBD, IRX2, HSPA1L, FOXQ1, OVOL1, CTIF, SYT6,
BCAS2, PCDHGA11, PCDH1, ANKRD33B, GDPD5, GABRA1, CCR9, TP73, EBF4, KCNA1, NMNAT2, KCNJ6, ECPAS, SEMA6D, GPR149, WNK4, LHX5, MIXL1, DUSP7, GATM, NR2E1, SIX6, HS3ST1, KIF26B, VWC2,
NEUROG3, RGS20, PRODH, HS6ST3, GRIK2, CA7, HOXC10, GPR50, ZIC1, ATOH1, HOXD10, STAG3, FRAS1, TBX15, CHRD, CAMK1D, CALN1, KCNK13, HOXB1, PLXNC1, HEY2, CDC50B, TAL1, ADAM12, COL27A1,
GRAMD1B, DLX2, KCNC4, CHST11, KCNF1, RELN, ADRB1, HRH3, PRKAG2, HOXA3, TLCD4, GPC2, IRF2, LOXL1, ADM, PMP22, TCF21, EPHA5, SFRP5, PAQR9, TRAF4, COL26A1, RTN4RL1, ZC3HAV1, ONECUT3,
PCDHB1, CTDSPL, PDX1, PCDHA3, AR, ADRA1D, SOWAHB, TMEM132E, TMEM163, TBR1, SLITRK3, ASCL1, IRX3, NKX2-5, PTGER4, PTX3, UBE2J1, HOXC6, AKT1S1, FOXF1, NOG, ADCYAP1R1, PLXNA4, MATN4, FGF19,
SSTR4, EPHB1, RAMP2, HELT, OSR2, PCDHGC5, RASGRF2, SNCB, SLC32A1, HOXC9, B4GALNT2, HTR1B, DAAM2, CDH8, PTPRU, CORIN, SLITRK4, FBN2, H3C3, CBX8, NELL1, SHH, POU3F4, PFDN4, HS3ST3B1,
ZFPM1, PCDHGC4, UNC5B, ISL2, SIX3, LURAP1L, PRSS12, CXXC4, CXCL5, EPHA3, LHFPL6, TRAF5, HOXC5, HMX1, HOXB4, OXT, SHE, ZNF180, HOXA2, ENPP1, TBC1D17, ABCF2, TGFBR2, IRX5, OLIG2,
TBX5, FAM53B, GABRA5, DMBX1, GSC, FGF9, LMBRD1, OSMR, CCBE1, H2BC1, ADAMTS5, DMRT2, FOXP2, ZNF467, DNAJB3P, RGL3, IHH, RAB20, NFATC1, HOXD11, GJC1, HOXB13, INSM1, KCNN2, TWIST2,
FHL2, NKX2-3, CNTFR, PDE3A, LTBP2, CHST15, WRAP73, ASTN2, GFRA2, FEV, FGF5, MRC2, PRDM8, SOX3, PARM1, POU4F3, LHX2, DACH1, MDGA2, CXCL16, GRIA2, MSX2, PITX1, WNT16, CACNA1E,
ELOVL4, SCUBE1, PCDHGC3, TRPC5, ABTB2, PCDHGB7, CLDN23, POU3F3, SH3RF3, EMILIN3, DUOXA2, FGF8, CALCA, RASD1, WNT7A, TNFRSF11A, WNT5A, ABCA5, ARHGAP31, FAM171B, SNAP91, SOX9, CLDN2, TRMT10A, NR2F2,
EFNA5, TMPRSS11B, PPP1R14C, HOXB8, HOXC12, NKX6-1, SHC3, MMP9, HSD17B1, EN1, PSENEN, PPM1E, EVA1A, CDK5R2, CAVIN1, FGF3, KCNQ3, FOXC1, RGS7BP, FOXL2, B3GAT2, SEMA6A, KIRREL3, MYOD1, UNC5D,
TMPRSS2, ZNRF4, PCDHGA3, PTGIS, SHOX2, EGR4, EOMES, EPAS1, BCL6B, HOXB3, DLL1, AJM1, U2AF1L4, THPO, IRF5, DLX3, BCL2L11, FOXD1, USH1G, SLC16A12, SPON1, RAX, FZD2, GADD45G, HPCAL4,
HLX, PAX7, PAX1, HMGA2, PENK, SEZ6, RASGRF1, LYPD1, SPATS2L, PAX8, TLX3, WNT3, BMP6, NEFM, CYP26A1, CRHR1, SLIT2, PDGFRA, CDX2, KCNIP4, RNF150, NEGR1, ASB13, KIF1A, GALNT17,
NRP1, GSX2, JPH1, KCNK12, ADH7, PCSK9, COL4A1, COL19A1, SRMS, GPR6, LIMCH1, H2BC21, GRHL2, NKX2-2, SLC16A2, BOC, ATF3, CDH22, GUCY2EP, DMRT3, CGAS, COL15A1, GATA3, FAM110C, HSF4,
TOX, CCR10, PCDHGA10, AGBL2, NHLH2, ST8SIA3, LRP8, UCN, KCND2, FBLN7, BHLHA9, CDH13, CITED1, IGF2, HAND1, EIF4G3, ADGRA2, PITX3, LRATD2, DPP10, PAX6, TFAP2D, COLEC12, SLCO2A1, LRFN5,
ADGRG2, DBX1, GDF10, CHST7, PKP1, SIM1, ATOH8, BACH2, HOXD13, CNTNAP1, SMU1, MKX, CNKSR2, BCAN, METRNL, TSHZ1, ASB3, RNF220, OSR1, SIX2, NEFH, TRHDE, KCNMA1, FSTL4, FBXL3,
EGR3, PAX9, CDKN1C, DCDC2, FOXE1, H2AC1, SNX33, GRIN2A, VAX2, C14orf39, NKAIN3, ZFP30, FLT1, P3H2, BARHL1, ZFPM2, FLI1, AVPR1A, CBLN4, TNXB, SLC30A3, PROKR2, PODXL2, EVX2, CNPPD1,
PRIMA1, CDH2, LRBA, NPAS2, SMARCA2, ID3, MYC, SPHK2, FZD1, SRD5A2, NEUROG2, CREB1, HLA-DQB1, INSL5, CA4, MAFA, CEBPA, ZNF503, SAMD14, DLL4, FEZF2, HOXA1, PHOX2B, SOBP, PTHLH,
ENTPD2, ST6GALNAC5, CLSTN1, GSX1, TUFT1, ADRA2B, OR52I2, PTGR2, NFIX, WNT9B, NKD2, HSPA1A, HOXC4, DLX1, DLK1, PCDH10, NALF2, PAX3, DNAJC22, HTR7, FLRT2, ZBTB46, SEMA3D, SVEP1, ALX3,
HOXA10, HOXB7, GRID1, ATXN1, HLA-A, NFIC, GSC2, JUN, NKX2-4, TBX2, PLK5, VIPR1, GSTM5, TRIL, ADAMTS8, CRABP1, GPR176, NEUROG1, ERLEC1, NETO1, ZC3HAV1L, EVX1, PCDHGB5, TMEM229A, EMILIN2,
ST8SIA2, H3C2, HOXA4, RGS17, GPR150, UNC5C, DENND5B, GRIK1, CDH11, TIAM2, LYZL4, SMARCD3, TFAP2B, SKOR1, PCDHGA8, GNAL, MSX1, CXCL12, BMPER, PCDH7, GNA14, GHSR, TBX18, TMEFF2, ADCY8,
SEZ6L, PTGER3, CRYBA2, INSM2, SLC7A10, MAB21L1, H3C8, ADAMTS2, NTRK2, DGAT2, HAPLN4, STXBP6, FLT3, EGFR, SLC25A21, SCARF2, SIX1, BMP3, HES7, FLT4, CCND2, MEOX2, SOX18, UNCX, TPM1,
SDK2, IER5, VSX1, ADRA1A, GUCY1B1, BHLHA15, OAF, IRX1, FGFR2, NAGS, POU3F2, BARHL2, NTN1, KCNA6, CH25H, COL4A2, FOXB2, GRID2IP, NEFL, CLDN3, CNIH3, GATA6, P2RY1, SEL1L3, CPNE7,
LRRTM1, BMP4, EBF1, CAMKK1, REM1, SPOCK3, PAX2, TIGD5, LRRN1, COL12A1, BHLHE41, GRM7, NPTX1, TFAP2E, THSD7B, ESRP2, RTN4RL2, SAMD5, EBF3, VAX1, GDF7, CD14, MAB21L2, NRN1, GCGR,
RFTN1, TGFB2, SIDT1, LPL, LRAT, BRINP1, NTF3, LRRC4, KCNA3, ZAR1, CHST8, ST8SIA5, ABHD3, MARVELD3, FBN1, PTPRT, PODXL, HOXA6, HSPA1B, WNT3A, GDNF, BCL11A, SEMA5B, OVOL2, ST8SIA4,
IGDCC3, SLC22A4, GAD2, RTL5, CNR1, MEIS1, MAGOHB, DMRTA2, HOXB6, RYR2, PLLP, FOXD4, POU4F2, TACR1, FFAR4, TACSTD2, PCSK1, IGFBP5, ADAMTS1, UST, HOXD9, BHLHE23, MNX1, PPM1L, KRABD3,
NEBL, NTRK3, SOCS5, LRATD1, CYP27B1, MAFB, BMP7, COMP, NKX2-8, BARX1, GDF6, LHX8, TLX1, GBX2, HTR6, PTPRO, HOXA11, ATP7B, GNAO1, NEUROD2, IRS4
